Cecal Neoplasms
Mus musculus, Rat Genome Database disease ontology annotations

Tumors or cancer of the CECUM.

Identifier: DOID:9003694
Synonyms: cecal neoplasm; cecum neoplasm; neoplasm of caecum
Parent terms: is a cecal disease; is a Intestinal Neoplasms
Child terms with annotated genes: appendiceal neoplasm (2)
Evidence codes: EXP inferred from experiment; ISO sequence orthology

Genes annotated directly (6):
- Atm (ataxia telangiectasia mutated): ISO from ClinVar PMID:11606401
- Ccnd1 (cyclin D1): ISO from CTD PMID:14688030
- Ctnnb1 (catenin beta 1): ISO from CTD PMID:14688030
- Kras (Kras proto-oncogene, GTPase): ISO from CTD PMID:14688030
- Krt20 (keratin 20): ISO from CTD PMID:14688030
- Trp53 (transformation related protein 53): EXP from CTD PMID:14688030

Further genes annotated to more specific terms (2):
Nap1l1, Daxx
